Gene list: positive regulation of canonical wnt signaling pathway
Species: Homo sapiens
Database: Harmonizome dataset GO Biological Process Annotations
Description: Any process that increases the rate, frequency, or extent of the Wnt signaling pathway through beta-catenin, the series of molecular signals initiated by binding of a Wnt protein to a frizzled family receptor on the surface of the target cell, followed by propagation of the signal via beta-catenin, and ending with a change in transcription of target genes. (Gene Ontology, GO_0090263)
Link: http://amigo.geneontology.org/amigo/term/GO:0090263
Set type: biological process
Association: gene-biological process associations from curated gene annotations
Measurement: association by literature curation

Genes (127):
- AXIN1 (axin 1)
- WNT10B (Wnt family member 10B)
- LRP5 (LDL receptor related protein 5)
- PSMB6 (proteasome 20S subunit beta 6)
- UBC (ubiquitin C)
- PSMB1 (proteasome 20S subunit beta 1)
- PSMB7 (proteasome 20S subunit beta 7)
- RSPO1 (R-spondin 1)
- PSMA8 (proteasome 20S subunit alpha 8)
- FZD2 (frizzled class receptor 2)
- CSNK1G2 (casein kinase 1 gamma 2)
- XIAP (X-linked inhibitor of apoptosis)
- PSMB8 (proteasome 20S subunit beta 8)
- PSMC3 (proteasome 26S subunit, ATPase 3)
- PSMC6 (proteasome 26S subunit, ATPase 6)
- PSMD5 (proteasome 26S subunit, non-ATPase 5)
- COL1A1 (collagen type I alpha 1 chain)
- PSMB10 (proteasome 20S subunit beta 10)
- PSMC5 (proteasome 26S subunit, ATPase 5)
- PSMA5 (proteasome 20S subunit alpha 5)
- TNKS (tankyrase)
- PSMD7 (proteasome 26S subunit, non-ATPase 7)
- DKK2 (dickkopf Wnt signaling pathway inhibitor 2)
- PSMB9 (proteasome 20S subunit beta 9)
- APC (APC regulator of Wnt signaling pathway)
- RSPO3 (R-spondin 3)
- NLE1 (notchless homolog 1)
- FZD5 (frizzled class receptor 5)
- RNF220 (ring finger protein 220)
- SOX4 (SRY-box transcription factor 4)
- CAV1 (caveolin 1)
- PSMD12 (proteasome 26S subunit, non-ATPase 12)
- PSMD10 (proteasome 26S subunit, non-ATPase 10)
- UBB (ubiquitin B)
- DIXDC1 (DIX domain containing 1)
- EDA (ectodysplasin A)
- SFRP1 (secreted frizzled related protein 1)
- WNT3A (Wnt family member 3A)
- NRARP (NOTCH regulated ankyrin repeat protein)
- WLS (Wnt ligand secretion mediator)
- AXIN2 (axin 2)
- LRP6 (LDL receptor related protein 6)
- DVL2 (dishevelled segment polarity protein 2)
- CAPRIN2 (caprin family member 2)
- TMEM198 (transmembrane protein 198)
- LGR4 (leucine rich repeat containing G protein-coupled receptor 4)
- PSMB11 (proteasome subunit beta 11)
- PSMA3 (proteasome 20S subunit alpha 3)
- UBA52 (ubiquitin A-52 residue ribosomal protein fusion product 1)
- ZBED3 (zinc finger BED-type containing 3)
- PSMD13 (proteasome 26S subunit, non-ATPase 13)
- RNF146 (ring finger protein 146)
- PSMB5 (proteasome 20S subunit beta 5)
- PSMD2 (proteasome 26S subunit ubiquitin receptor, non-ATPase 2)
- PSMD4 (proteasome 26S subunit ubiquitin receptor, non-ATPase 4)
- PSMD8 (proteasome 26S subunit, non-ATPase 8)
- WNT8B (Wnt family member 8B)
- PSMC1 (proteasome 26S subunit, ATPase 1)
- YAP1 (Yes1 associated transcriptional regulator)
- PSMA1 (proteasome 20S subunit alpha 1)
- WNT8A (Wnt family member 8A)
- WNT4 (Wnt family member 4)
- PSMD14 (proteasome 26S subunit, non-ATPase 14)
- PSMD1 (proteasome 26S subunit, non-ATPase 1)
- DAPK3 (death associated protein kinase 3)
- UBR5 (ubiquitin protein ligase E3 component n-recognin 5)
- SMURF2 (SMAD specific E3 ubiquitin protein ligase 2)
- FGFR3 (fibroblast growth factor receptor 3)
- FRAT2 (FRAT regulator of Wnt signaling pathway 2)
- SFRP2 (secreted frizzled related protein 2)
- TRPM4 (transient receptor potential cation channel subfamily M member 4)
- PSMA6 (proteasome 20S subunit alpha 6)
- FZD1 (frizzled class receptor 1)
- RSPO4 (R-spondin 4)
- PSMF1 (proteasome inhibitor subunit 1)
- SRC (SRC proto-oncogene, non-receptor tyrosine kinase)
- WNT1 (Wnt family member 1)
- RBPJ (recombination signal binding protein for immunoglobulin kappa J region)
- FRAT1 (FRAT regulator of Wnt signaling pathway 1)
- PSMA4 (proteasome 20S subunit alpha 4)
- PSMC4 (proteasome 26S subunit, ATPase 4)
- PSMD9 (proteasome 26S subunit, non-ATPase 9)
- PSMB3 (proteasome 20S subunit beta 3)
- ILK (integrin linked kinase)
- BIRC8 (baculoviral IAP repeat containing 8)
- PSMD11 (proteasome 26S subunit, non-ATPase 11)
- ASPM (assembly factor for spindle microtubules)
- RPS27A (ribosomal protein S27a)
- RSPO2 (R-spondin 2)
- NFKB1 (nuclear factor kappa B subunit 1)
- PSME3 (proteasome activator subunit 3)
- PSMB2 (proteasome 20S subunit beta 2)
- CSNK1A1 (casein kinase 1 alpha 1)
- PSMB4 (proteasome 20S subunit beta 4)
- JUP (junction plakoglobin)
- LGR5 (leucine rich repeat containing G protein-coupled receptor 5)
- BMAL1 (basic helix-loop-helix ARNT like 1)
- PSMA7 (proteasome 20S subunit alpha 7)
- CTNNB1 (catenin beta 1)
- PSME4 (proteasome activator subunit 4)
- TNKS2 (tankyrase 2)
- BAMBI (BMP and activin membrane bound inhibitor)
- PSME1 (proteasome activator subunit 1)
- ROR2 (ROR family WNT receptor 2)
- PSMC2 (proteasome 26S subunit, ATPase 2)
- FGF9 (fibroblast growth factor 9)
- LGR6 (leucine rich repeat containing G protein-coupled receptor 6)
- GSK3B (glycogen synthase kinase 3 beta)
- AMER1 (APC membrane recruitment protein 1)
- DVL3 (dishevelled segment polarity protein 3)
- SFRP4 (secreted frizzled related protein 4)
- WNT2B (Wnt family member 2B)
- GPRC5B (G protein-coupled receptor class C group 5 member B)
- USP34 (ubiquitin specific peptidase 34)
- WNT2 (Wnt family member 2)
- CTDNEP1 (CTD nuclear envelope phosphatase 1)
- SMAD3 (SMAD family member 3)
- FGFR2 (fibroblast growth factor receptor 2)
- CSNK1D (casein kinase 1 delta)
- DLX5 (distal-less homeobox 5)
- PSMA2 (proteasome 20S subunit alpha 2)
- PSMD3 (proteasome 26S subunit, non-ATPase 3)
- PSMD6 (proteasome 26S subunit, non-ATPase 6)
- DVL1 (dishevelled segment polarity protein 1)
- WNT7A (Wnt family member 7A)
- PSME2 (proteasome activator subunit 2)
- FGF10 (fibroblast growth factor 10)
